Organism: Schizosaccharomyces pombe
Source: Gene Ontology annotations
Aspect: molecular function
Evidence codes: IBA biological aspect of ancestor; IEA electronic annotation; ISS sequence or structural similarity

Genes annotated directly (1):
- hem12: enables, IEA; ISS; IBA

GO term: uroporphyrinogen decarboxylase activity
Catalysis of the reaction: uroporphyrinogen-III = coproporphyrinogen + 4 CO2.
Identifier: GO:0004853
Parent terms: is a carboxy-lyase activity
